postsynapse organization
Bos taurus, Gene Ontology annotations

A process that is carried out at the cellular level which results in the assembly, arrangement of constituent parts, or disassembly of a postsynapse.

Identifier: GO:0099173
Synonyms: postsynapse development; postsynapse organisation
Parent terms: is a cellular component organization; part of synapse organization
Child terms with annotated genes: postsynaptic membrane organization (10); dendritic spine organization (11); postsynapse assembly (12); postsynaptic specialization organization (21); postsynaptic cytoskeleton organization (9)
Aspect: biological process
Evidence codes: IEA electronic annotation

Genes annotated directly: involved in, IEA (5):
DVL1 LAMA5 ADAM10 DLG5 WASF2

Further genes annotated to more specific terms (46):
- ACTB (actin beta)
- ACTBL2 (actin beta like 2)
- ACTG1 (actin gamma 1)
- ACTL8 (actin like 8)
- ARF1 (ADP ribosylation factor 1)
- C1QL2 (complement C1q like 2)
- C1QL3 (complement C1q like 3)
- CDC42 (cell division cycle 42)
- CHRNB1 (cholinergic receptor nicotinic beta 1 subunit)
- CNKSR2 (connector enhancer of kinase suppressor of Ras 2)
- CNTNAP1 (contactin associated protein 1)
- CRK (CRK proto-oncogene, adaptor protein)
- CRKL (CRK like proto-oncogene, adaptor protein)
- CSMD2 (CUB and Sushi multiple domains 2)
- CTNND2 (catenin delta 2)
- DBNL (drebrin like)
- DLG2 (discs large MAGUK scaffold protein 2)
- DLG4 (discs large MAGUK scaffold protein 4)
- DOCK10 (dedicator of cytokinesis 10)
- EPHB1 (EPH receptor B1)
- FNTA (farnesyltransferase, CAAX box, subunit alpha)
- GPHN (gephyrin)
- INA (internexin neuronal intermediate filament protein alpha)
- INSYN1 (inhibitory synaptic factor 1)
- LGMN (legumain)
- LHFPL4 (LHFPL tetraspan subfamily member 4)
- LRP4 (LDL receptor related protein 4)
- MPP2 (MAGUK p55 scaffold protein 2)
- MUSK (muscle associated receptor tyrosine kinase)
- MYO9A (myosin IXA)
- NEFL (neurofilament light chain)
- NLGN2 (neuroligin 2)
- NLGN3 (neuroligin 3)
- NRXN1 (neurexin 1)
- NTNG2 (netrin G2)
- PICK1 (protein interacting with PRKCA 1)
- PRICKLE1 (prickle planar cell polarity protein 1)
- RAPSN (receptor associated protein of the synapse)
- RELN (reelin)
- SHANK1 (SH3 and multiple ankyrin repeat domains 1)
- SRCIN1 (SRC kinase signaling inhibitor 1)
- SYNGAP1 (synaptic Ras GTPase activating protein 1)
- TMEM108 (transmembrane protein 108)
- WASL (WASP like actin nucleation promoting factor)
- ZDHHC12 (zinc finger DHHC-type palmitoyltransferase 12)
- ZNF365 (zinc finger protein 365)
